GO0019855 calcium channel inhibitor activity
Rattus norvegicus, miEAA, miRWalk GO mature

microRNAs (8):
- rno-miR-29c-3p
- rno-miR-298-5p
- rno-miR-290
- rno-miR-497-5p
- rno-miR-30a-5p
- rno-miR-29a-3p
- rno-miR-24-3p
- rno-miR-29b-3p
